Organism: Caenorhabditis elegans
Source: Gene Ontology annotations
Aspect: molecular function
Evidence codes: IEA electronic annotation

Genes annotated directly (3):
- K07E1.1: enables, IEA
- T01D1.4: enables, IEA
- F42F12.4: enables, IEA

GO term: acireductone dioxygenase (Ni2+-requiring) activity
Catalysis of the reaction: 1,2-dihydroxy-5-(methylthio)pent-1-en-3-one + O2 = 3-(methylthio)propanoate + CO + formate.
Identifier: GO:0010308
Parent terms: is a oxidoreductase activity, acting on single donors with incorporation of molecular oxygen, incorporation of two atoms of oxygen
